GO term: double-strand break repair via alternative nonhomologous end joining
Species: Xenopus laevis
Database: Gene Ontology annotations
Description: An instance of double-strand break repair via nonhomologous end joining that is independent of factors important for V(D)J recombination (as opposed to classical nonhomologous end joining). It often results in a deletion with microhomology (i.e. 5-25bp homology) at the repair junction. Among different subclasses of nonhomologous end joining (NHEJ), alternative NHEJ appears to play a significant role in the etiology of mutations that arise during cancer development and treatment.
Identifier: GO:0097681
Synonyms: double-strand break repair via microhomology-mediated end joining
Parent terms: is a double-strand break repair via nonhomologous end joining
Aspect: biological process
Evidence codes: IEA electronic annotation; ISS sequence or structural similarity

Genes annotated directly (3):
- topbp1.L (DNA topoisomerase II binding protein 1 L homeolog): acts upstream of or within, ISS
- polq.L (polymerase (DNA directed), theta L homeolog): acts upstream of or within, IEA
- lig3.L (ligase III, DNA, ATP-dependent L homeolog): acts upstream of or within, IEA
